Organism: Rattus norvegicus
Source: Gene Ontology annotations
Aspect: molecular function
Evidence codes: IBA biological aspect of ancestor; IDA direct assay; IEA electronic annotation; IMP mutant phenotype; ISO sequence orthology; ISS sequence or structural similarity

Genes annotated directly (4):
- Npr2: enables, IBA; ISO
- Npr1: enables, IEA; ISO
- Gucy2d (guanylate cyclase 2D): enables, IDA PMID:18178149
- Npr3: enables, IMP PMID:15337698; IMP PMID:7911802; IDA PMID:9843699; ISS; 2 more

Complexes and other annotated entities (1):
- ANPR-A receptor complex: enables, IDA PMID:1679239

GO term: natriuretic peptide receptor activity
Combining with a natriuretic peptide and transmitting the signal to initiate a change in cell activity.
Identifier: GO:0016941
Parent terms: is a peptide receptor activity
